Organism: Homo sapiens
Source: DGIdb

Targets (4):
- GRIA1 (glutamate ionotropic receptor AMPA type subunit 1): positive modulator; ChEMBL
- GRIA2 (glutamate ionotropic receptor AMPA type subunit 2): positive modulator; ChEMBL
- GRIA3 (glutamate ionotropic receptor AMPA type subunit 3): positive modulator; ChEMBL
- GRIA4 (glutamate ionotropic receptor AMPA type subunit 4): positive modulator; ChEMBL

Compound: FARAMPATOR
